Organism: Homo sapiens
Source: Harmonizome dataset DGIdb Drug Targets 2026
Set type: drug
Association: protein-drug associations by data aggregation and curation
Measurement: association by data aggregation

Genes (7):
- RXRG (retinoid X receptor gamma)
- RXRB (retinoid X receptor beta)
- RARB (retinoic acid receptor beta)
- RARG (retinoic acid receptor gamma)
- RARA (retinoic acid receptor alpha)
- RXRA (retinoid X receptor alpha)
- GMNN (geminin DNA replication inhibitor)

Gene list: ETRETINATE
Link: https://dgidb.org/results?searchType=drug&searchTerms=ETRETINATE
